Organism: Rattus norvegicus
Source: Rat Genome Database disease ontology annotations
Evidence codes: ISO sequence orthology

Genes annotated directly (1):
- Rilpl1 (Rab interacting lysosomal protein-like 1): ISO from OMIM; ISO from ClinVar PMID:25741868

Disease: oculopharyngodistal myopathy 4
An oculopharyngodistal myopathy that is characterized by progressive ptosis, ophthalmoparesis, facial and masseter weakness, and muscle weakness of the distal limbs and that has material basis in heterozygous trinucleotide repeat expansion (CGG) in the 5-prime untranslated region (UTR) of the RILPL1 gene on chromosome 12q24.
Identifier: DOID:0081300
Synonyms: OPDM4
Parent terms: is a autosomal dominant disease; is a oculopharyngodistal myopathy
